# PIP(20:3(8Z,11Z,14Z)/18:0)

Organism: Homo sapiens
Source: Harmonizome dataset HMDB Metabolites of Enzymes
Set type: metabolite
Association: protein-metabolite associations by manual literature curation
Measurement: association by literature curation

Genes (80):
- ACAP1 (ArfGAP with coiled-coil, ankyrin repeat and PH domains 1)
- ASAP1 (ArfGAP with SH3 domain, ankyrin repeat and PH domain 1)
- ATP10A (ATPase phospholipid transporting 10A (putative))
- ATP10B (ATPase phospholipid transporting 10B (putative))
- ATP10D (ATPase phospholipid transporting 10D (putative))
- ATP11A (ATPase phospholipid transporting 11A)
- ATP11B (ATPase phospholipid transporting 11B (putative))
- ATP11C (ATPase phospholipid transporting 11C (ATP11C blood group))
- ATP8A1 (ATPase phospholipid transporting 8A1)
- ATP8A2 (ATPase phospholipid transporting 8A2)
- ATP8B1 (ATPase phospholipid transporting 8B1)
- ATP8B2 (ATPase phospholipid transporting 8B2)
- ATP8B3 (ATPase phospholipid transporting 8B3)
- ATP8B4 (ATPase phospholipid transporting 8B4 (putative))
- ATP9A (ATPase phospholipid transporting 9A)
- CAVIN2 (caveolae associated protein 2)
- INPP5D (inositol polyphosphate-5-phosphatase D)
- INPPL1 (inositol polyphosphate phosphatase like 1)
- PIGA (phosphatidylinositol glycan anchor biosynthesis class A)
- PIGB (phosphatidylinositol glycan anchor biosynthesis class B)
- PIGC (phosphatidylinositol glycan anchor biosynthesis class C)
- PIGF (phosphatidylinositol glycan anchor biosynthesis class F)
- PIGG (phosphatidylinositol glycan anchor biosynthesis class G (EMM blood group))
- PIGH (phosphatidylinositol glycan anchor biosynthesis class H)
- PIGL (phosphatidylinositol glycan anchor biosynthesis class L)
- PIGM (phosphatidylinositol glycan anchor biosynthesis class M)
- PIGN (phosphatidylinositol glycan anchor biosynthesis class N)
- PIGO (phosphatidylinositol glycan anchor biosynthesis class O)
- PIGQ (phosphatidylinositol glycan anchor biosynthesis class Q)
- PIGS (phosphatidylinositol glycan anchor biosynthesis class S)
- PIGT (phosphatidylinositol glycan anchor biosynthesis class T)
- PIGU (phosphatidylinositol glycan anchor biosynthesis class U)
- PIGV (phosphatidylinositol glycan anchor biosynthesis class V)
- PIGW (phosphatidylinositol glycan anchor biosynthesis class W)
- PIGX (phosphatidylinositol glycan anchor biosynthesis class X)
- PIGY (phosphatidylinositol glycan anchor biosynthesis class Y)
- PIGZ (phosphatidylinositol glycan anchor biosynthesis class Z (Gwada blood group))
- PIK3C3 (phosphatidylinositol 3-kinase catalytic subunit type 3)
- PIK3CA (phosphatidylinositol-4,5-bisphosphate 3-kinase catalytic subunit alpha)
- PIK3CB (phosphatidylinositol-4,5-bisphosphate 3-kinase catalytic subunit beta)
- PIK3CD (phosphatidylinositol-4,5-bisphosphate 3-kinase catalytic subunit delta)
- PIK3CG (phosphatidylinositol-4,5-bisphosphate 3-kinase catalytic subunit gamma)
- PIP4P1 (phosphatidylinositol-4,5-bisphosphate 4-phosphatase 1)
- PIP4P2 (phosphatidylinositol-4,5-bisphosphate 4-phosphatase 2)
- PISD (phosphatidylserine decarboxylase)
- PITPNA (phosphatidylinositol transfer protein alpha)
- PITPNB (phosphatidylinositol transfer protein beta)
- PITPNC1 (phosphatidylinositol transfer protein cytoplasmic 1)
- PITPNM1 (phosphatidylinositol transfer protein membrane associated 1)
- PITPNM2 (phosphatidylinositol transfer protein membrane associated 2)
- PITPNM3 (PITPNM family member 3)
- PLA1A (phospholipase A1 member A)
- PLCB1 (phospholipase C beta 1)
- PLCB2 (phospholipase C beta 2)
- PLCB3 (phospholipase C beta 3)
- PLCB4 (phospholipase C beta 4)
- PLCD1 (phospholipase C delta 1)
- PLCD3 (phospholipase C delta 3)
- PLCD4 (phospholipase C delta 4)
- PLCE1 (phospholipase C epsilon 1)
- PLCG1 (phospholipase C gamma 1)
- PLCG2 (phospholipase C gamma 2)
- PLCH1 (phospholipase C eta 1)
- PLCH2 (phospholipase C eta 2)
- PLCXD1 (phosphatidylinositol specific phospholipase C X domain containing 1)
- PLCXD2 (phosphatidylinositol specific phospholipase C X domain containing 2)
- PLCXD3 (phosphatidylinositol specific phospholipase C X domain containing 3)
- PLCZ1 (phospholipase C zeta 1)
- PLEKHA8 (pleckstrin homology domain containing A8)
- PLSCR1 (phospholipid scramblase 1)
- PLSCR2 (phospholipid scramblase 2)
- PLSCR3 (phospholipid scramblase 3)
- PLSCR4 (phospholipid scramblase 4)
- PLSCR5 (phospholipid scramblase family member 5)
- PLTP (phospholipid transfer protein)
- PREX1 (phosphatidylinositol-3,4,5-trisphosphate dependent Rac exchange factor 1)
- PTDSS1 (phosphatidylserine synthase 1)
- PTDSS2 (phosphatidylserine synthase 2)
- PTEN (phosphatase and tensin homolog)
- TPTE2 (transmembrane phosphoinositide 3-phosphatase and tensin homolog 2)

Link: http://www.hmdb.ca/metabolites/HMDB10011
